# N-acetylneuraminate 9-O-acetyltransferase activity

Organism: Gallus gallus
Source: Gene Ontology annotations
Aspect: molecular function
Evidence codes: IBA biological aspect of ancestor; IEA electronic annotation

Catalysis of the reaction: CMP-N-acetyl-beta-neuraminate + acetyl-CoA = CMP-N-acetyl-9-O-acetyl-beta-neuraminate + CoA.

Genes annotated directly (1):
- CASD1 (CAS1 domain containing 1): enables, IEA; IBA

Identifier: GO:0047186
Synonyms: N-acetylneuraminate 7-O(or 9-O)-acetyltransferase activity
Parent terms: is a O-acetyltransferase activity
